# Nfatc3 (nuclear factor of activated T cells, cytoplasmic, calcineurin dependent 3)

Organism: Mus musculus
Source: DoRothEA, low-confidence levels D and E
Confidence scale: A (highest, curated) to E (lowest, predicted from motifs or co-expression)

Confidence E, positive mode of regulation (1396):
Zfp219, Tada2b, Or4d5, Cpeb1, Tnpo3, Paip2, Calb1, Lrrc2, Taf6, Stxbp3, Krtap5-2, Ipo11, Suclg2, Sp1, Mllt10, Atp10b, F8, Mtarc1, Utp14b, Ddx6, Adamts6, Gtf2i, Myo5c, Gdi2, Cct7,
Bag5, Abhd17a, Rims2, Utp14a, Uba6, Raver1, Mrgprb3, Nusap1, Zfp366, Fam20b, Thoc5, Zbtb2, Lrrc30, Bbs7, Pof1b, Rnf169, Mrgpra9, Nrg1, Poln, Tfip11, Cog3, Yme1l1, Lcp1, P4ha1, Asap2,
Polr2b, Ndufa11, Ice1, Champ1, Gucy1a1, Nt5c, Zfp398, Wdr47, Tada3, Cebpz, Tas2r136, Sftpc, Krtap4-7, Ccna2, Pacsin2, Dazap2, Myo1a, Tpp2, Ssxb10, A3galt2, Ubr7, Ssxb3, Ush2a, Zfp322a, Kdm4b,
Ptdss1, Cfap44, Tmem182, Usp34, Sema6a, Or5m8, Ak9, Pwwp3b, Mtpap, Cdkl3, Klhl20, Birc6, Snrnp200, Slc25a27, Slc29a1, Sec23a, Nr2c1, Mmp2, Snx7, Ankhd1, Procr, Rmnd5a, Rsph3b, Coxfa4l2, Klhl3,
R3hdm2, Mta3, Smug1, Rnasek, Zfp14, Zfp106, Ssh1, Cox6c, Nherf4, Mrgprb4, Zfr, Erp44, Wnk1, Phldb1, Ablim1, Kat6b, Fmnl1, Polr2h, Ankrd13d, Rab5b, Kif2a, Eml5, Prrc2b, Cdkl1, Bmpr1a,
Mycbp2, Rxrg, Larp7, Rbm33, Wasf2, Prpf8, Sdad1, Acss1, Dse, Herc1, Pcid2, Fbxl3, Dis3l, Kif3b, Azi2, Cep350, Dnajc13, Sgk3, Or5ac20, Mms22l, Mrpl50, Crhbp, Baz1b, Ecpas, Mboat1,
Xpo7, Spc25, Ces1c, Cdyl, Pde8a, Wdfy3, Tcf12, Ppp2cb, Zfp770, Chd9, Cfap91, Map3k2, Usp39, Esrrb, Eif4ebp2, Ppt1, Daam2, Naa60, Ube3a, Taf4b, Pitpnb, Lrp2bp, Mtor, Scaf8, Tpo,
Slc16a2, Slc35a5, Mtdh, Ccdc169, Ik, Snap23, Phka1, Apobec2, Epb41, Tmem245, Tent5b, Dclre1a, Ldaf1, Atxn7l3b, Sel1l, Pnpla8, Stc2, Dkc1, Arhgap6, Phlpp2, Pyroxd2, Auh, Gkap1, Ganab, Hdhd2,
Mtm1, Vps13a, Sec14l2, Bicral, Tab2, Elp4, Ccdc117, Xbp1, Tmem106b, Lmo2, Slc4a8, Dlgap2, Nomo1, Slc8a1, Prr11, Slc25a19, Frem2, Psmc1, Kif17, Kpna4, Ciapin1, Cyrib, Efcab14, Mcfd2, Sap30l,
Sptlc1, Gde1, Sync, Pcsk6, Jmjd1c, Cltc, Fam8a1, Arhgap9, Jam2, Syt16, Ralbp1, Ube3c, Pex12, Slc2a5, Mx2, Pnpo, Matn2, Abca5, Amfr, Parp1, Rsph3a, Aplp2, Dennd4c, Pparg, Mrgpra2a,
Slc17a2, Nup133, Camsap1, Il17a, Fbxl5, Shank1, Fcho2, Svep1, Pde6h, Plac8, Slain2, Osbpl11, Serinc3, Cep295, Tdpoz6, Pcdhga8, Zfp397, Cask, Klhdc10, Rasgrp1, Wrap53, Lsm14a, Ssxb5, Usp37, Vps35,
Hcn1, Ncoa3, Plagl1, Nlrp4f, Sh3rf2, Dnajc10, Gns, Mogat1, Slc17a4, Ttn, Nvl, Mfap3, Kdm1b, Dctn1, Zc3h13, Ifit3b, Mob2, Pcdhgb1, Fbxo11, St3gal3, Apc, Arid1b, Psme3ip1, Supt4a, Jade2,
Ralgapb, Or4d10, Zfyve9, Sun2, Zdhhc2, Tcea1, Crybg3, Slc7a6os, Incenp, Napb, Zng1, Ubqln2, Mxd3, Foxp2, Phax, Zyg11b, Aff1, Fto, Ppp1r8, Ptpn12, Ncapg2, Rab3gap1, Huwe1, Pcdhgb7, Myo9a,
Rnf111, Epyc, Bcl7a, Nubpl, Or8d2, Spopfm2, Sh3bgrl3, Erc1, Csnk2b, Vgll3, Rtf1, Krtap24-1, Trpm8, Pcyox1, Cyb561d1, Celf2, Kpna3, Nnt, Mrgprx1, Katna1, 1110059G10Rik, Dag1, Taok3, Or2ag12, Igdcc3,
Ndufs1, Bmp2k, Mrgprb8, Snx29, Nans, Upf2, Tti1, Asb15, Cdk1, Cdk7, Tff1, Brd7, Zfp384, Grcc10, Krtap4-16, Prrg3, Ptprk, Kng2, Bod1l, Vwa8, Mvb12b, Snx2, Csde1, Adcy9, Or5k16,
Herc2, Slc31a2, Dnaja4, Stag2, Ccl12, Abtb3, Naa30, Klf13, Trim37, Sap130, S100pbp, Pip4k2c, Kcnip4, Agtr2, Ifit3, Zfp558, Magee1, Itga7, Adgrg6, Arhgap32, Clasp1, Brap, Sema6d, Srpk1, Ppara,
Rnf40, App, Dhrs2, Sin3a, Lrif1, B3galt4, Cebpa, Sycp2l, Canx, Sec63, Tob2, Usp7, Flnb, Myo5b, Atrn, Ubr3, Hoxb3, Gnl3l, Hoxd3, Ramp1, Apool, Tbc1d14, Trim24, Ivd, Ralyl,
Ago4, Ndufc2, Neo1, Pdzd8, Zfp521, Kng1, Polr3c, Vopp1, Smarca5, Dock1, Ccdc82, Kdm5a, Nek4, Naa35, Mtfp1, Ipo5, Galnt2l, Spry2, Paxbp1, Tasor, Greb1, Nisch, Chd2, Arhgap35, Or5ac16,
Or2ag20, Ercc5, Foxn3, Dnajb9, Tbc1d30, Tpr, Gpr34, Ppp1r3d, Bltp2, Rtl8c, Galnt2, Ncor1, Zfp957, Tpst2, Mrgpra4, Igfals, Srpx, Mrps14, Or2ag18, Zranb1, Tcf4, Slco1b2, R3hdm1, Trappc8, Asxl2,
Setd7, Trf, Kat14, Il23r, Nox4, Snapc5, Ccl8, Ubr2, Dclk1, C030006K11Rik, Cdh12, Pwp1, Nat2, Marchf8, Tax1bp1, Tas2r120, Uso1, Mmp20, Setd2, Parp14, Trrap, Or4d10c, Ndufv1, 2810459M11Rik, Shroom3,
Gp9, Clasp2, Lonp2, Spink13, Strbp, Arid1a, Sf3a1, Eif3l, Lin52, Rock1, Shoc2, Hfm1, Adpgk, Tmbim6, Usp9x, Trpm3, Prdm4, Lrba, Spata7, Ep300, Ano6, Diaph3, Rnf41, Agtr1b, Usf3,
Zhx3, Ptpn3, Pole, Enah, Ndufaf7, Zfp148, Mrgpra1, Macf1, Vps13d, Ccser2, Lpcat3, Oxr1, Bivm, Zc3h18, Ddb1, Dhtkd1, Nme2, Tshz1, Rtl8a, Apbb2, Lman2l, Rtl6, Dync1i2, Fam13b, Spopfm1,
Cybb, Rab8a, Scml4, Usp25, Nectin3, Crebbp, Csnk1a1, Eif3a, Magi3, Psme4, Aggf1, Ptpn14, Tmem253, Qtgal, Acot2, Pla2g2e, Prdm14, Cacna2d3, Nqo2, Rpa2, Pigl, Sigirr, Tmem192, Gpn3, Atp9b,
Hps1, Dgat2l6, Gigyf2, Or5m9, Dync1h1, Git2, Bfsp2, Add1, Fes, Ascc1, Or5ac17, Mab21l3, Ces1h, Glg1, Fbxl17, Ubac1, Tspan1, Cartpt, Isg15, Zfp239, Efr3a, Kmt2c, Rps6ka1, Tor1aip1, Prkcq,
Fer1l6, Nos3, Btbd3, Mrpl32, Smc2, Man2c1, Hoxd12, Brwd1, Cep89, Kif1b, Ereg, Plac8l1, Cndp2, Cd302, Ido1, Utrn, 9330159F19Rik, Nlrp6, Prune1, Ylpm1, Clcn4, C1qtnf6, Rad50, Plekhg5, Dync1li2,
Cdhr4, Zkscan17, Vps26c, Rfc1, Cplx3, Chmp2b, Bcl2l13, Rad21, Mbtps1, AW549877, Insl5, Kat6a, Pum1, Caprin1, Slc2a6, Rsph10b, Prpf6, Mrgpra2b, Patj, Rev3l, Wdr7, Mettl16, Clec7a, Chd6, Ubr5,
Slc35b1, Tyrp1, Smarcad1, Gper1, Havcr1, Usp27x, Iars2, Tspan6, Epb41l3, Spata2, Man1a2, Arsb, Or2ag15, Aaas, Minpp1, Cul1, Ncoa6, Tgm4, Grxcr1, Usp45, Ces1g, Rin3, Zfp90, Slc6a12, Gabpb2,
Pde4d, 4931414P19Rik, Arf5, Nrg3, Acss3, Thrb, Arpp21, Tdpoz7, Csmd1, Rilpl2, Stt3a, Fn1, Or2ag19, Evx1, Nkiras1, Mxi1, Bbs9, Kpnb1, Dyrk1a, Tet3, Gcc1, Ipp, Ghitm, Slc5a10, Arhgap11a,
Pds5b, Eif4g3, Ate1, Dst, Rcan1, Thtpa, Mrgprb1, Cdc42bpb, Btd, Kif16b, Cnot7, Rprd1b, Txnl1, Bmpr1b, St13, Hp1bp3, Il6st, Gem, Med23, Vav3, Atoh1, Mrgpra6, Slfn14, Hsd17b11, Dhx8,
Nlrp4c, Ap4e1, Cdkal1, Actr8, Adam2, Etnk2, Rnf38, Sbno1, Ttf1, Hivep3, Churc1, Idh3a, Chmp3, Sntg1, Efl1, Crispld1, Alpk3, Rbbp5, Casp12, Pink1, Brf1, Pfdn1, Cldn15, Cbl, Bex6,
Kifbp, Hbs1l, Mmgt1, Sh2b3, Dynll2, Csrnp1, Dock9, Opn3, Clip4, Timd2, Ankrd17, Kidins220, Rtbdn, Rsrc1, Vezf1, Bex4, Plekhm3, Bmx, Osbpl9, Rpp25l, Zbtb48, Eif4g2, Brpf3, Slc9a4, Ckap5,
Zfp407, Fyn, B3glct, Mmp28, Cad, Ccdc57, Mrfap1, Nfx1, Zfp82, Tent4b, Rprd2, Tipin, Cep131, Aopep, Recql, Htatsf1, Lef1, Lmbrd2, Maskbp3, Or5k17, Mrgprb2, Gsk3b, Spopfm3, Gtf3c4, Socs5,
Grik1, Mcf2, Or2ag1b, Tango6, Top2b, Hmbox1, Tex2, Snx16, Agtr1a, Atrx, Lzic, Ighmbp2, Or4c3, Mrgpra3, Pcdh9, Srbd1, Sinhcaf, Fry, Tdpoz1, Rwdd1, Ubash3a, Mtnap1, Dnajc21, Wipf2, Dcaf1,
Nipbl, Xkr9, Coa4, Nemf, Ube4b, Dmxl1, Wee2, Rrm2, Phf20, Meis1, Cfap61, Virma, Nedd4l, Arpc4, Slc35e1, Tgoln1, Rnf20, Tmtc1, Bfsp1, Bace1, Ston2, Sp6, Map4k1, Ptp4a1, Tfb1m,
Txnrd1, Or51v8, Saa4, Dnmt3c, Mbtps2, Gabrr2, Slc39a6, Ncoa4, Proca1, Iftap, Engase, Pomk, Stil, Dstyk, Kifap3, M6pr, Pigm, Tuba8, Ccdc25, Rtn3, Slc18b1, Smim8, Pigq, Cpne1, Spen,
Tns3, Cd84, Dip2c, Acot3, Dnmt3b, Mbip, Mindy3, Wapl, Mga, Mthfd1, Pi4ka, Ncapd2, Snx18, Polr3a, Supt20, Smc1a, Tti2, Timm44, Nudt16, Enox2, Ext2, Jak1, Hnrnpul1, Nup210, Zbtb11,
Gnptab, Trim44, Klhl7, Kat7, Mrgprx2, Mrpl9, Lmnb1, Srpk2, Mrpl55, Eprs1, Oser1, Zbtb14, Adamts14, Tbc1d5, Stum, Nbr1, Gpr119, Tcf20, Ptpn11, Chd8, Pcdha12, Rbms3, Prkch, Atxn1l, Fgl1,
Smg6, Nckap1, Rbbp6, Gne, Cep95, Or5ac19, Tulp4, Kdm3b, Ccdc91, Notch2, Mlh1, Mog, Acot1, Fat2, Laptm4a, Gcnt1, Ptpn9, Pcdhga9, Son, Ssxb13, Or5au1, Cacna1c, Hic1, 9430015G10Rik, Rad23b,
Zmynd11, Nfat5, Zfp518b, Nfe2l1, Trappc10, Pou1f1, Tmed8, Parp4, Cldn12, Prl, Pcdhgc3, Tdpoz9, Kbtbd4, Gpc5, Manea, Ssxa1, Pak2, Bin3, Nlrp4e, Tmem117, Tsnaxip1, Slc26a8, Atp6v1b2, Lipn, Uqcrc2,
Ebag9, Hibadh, Mapk1, Tmem43, Sema7a, Krtap29-1, Cdc73, Clpb, Fam168a, Aqr, Alg11, Arhgef26, Uaca, BC005624, Arhgef28, Nrxn1, Ttc39b, Cdc5l, Nr3c1, Dnah12, Topaz1, Pop5, Stmn2, Rab23, Hmg20a,
Pcbp1, Tdpoz5, Ccdc62, Dlg3, Ssh2, Mtmr10, Mrtfb, Cpne3, Mtmr6, Hbp1, Ces1d, Nat3, Pik3r1, Nudt16l2, Cetn1, Nob1, Prpsap2, Tbx2, Tmem268, Esrp1, Nbas, Atxn1, Ssxb1, Zscan12, Tmem134,
Vstm4, Tdpoz8, Or2ag16, Cxcr5, Sphk1, Cdkn2aip, Ska1, Crybg2, Fbh1, Trak2, Cstf2t, Arl2bp, Nup98, Cep76, Enthd1, Zfp91, Ccnb3, Abca3, Vps4b, Washc5, Tom1l1, Bltp3b, Atp5f1a, Zfhx3, Bdnf,
Elmo1, Smchd1, Klhl11, Ankrd40, G3bp2, Nlrp4b, Brd3, Pigs, St6galnac1, Ano3, Abcb5, Smarca2, Tdpoz4, Tbccd1, Cyp2c55, Polh, Cdk12, Synrg, BC055324, Or8d2b, Tmppe, Samtor, Naxd, Dbt, Tgfbrap1,
Pcmt1, Ago1, Acvr1, Akap1, Sec24c, Zfand4, Hipk1, Cep104, Emc3, Or5k15, Uggt1, Lrrc18, Strc, Adh5, Wdr82, Pmel, Slc75a1, Rgp1, Bhmt2, H2ap, Tasor2, Zfp28, Ndufb8, Or8u8, Kdm4a,
Or4d10b, Rpa1, Or5m9b, Ssxb2, Tmx1, Sos2, Serpinb12, Rpgrip1, Cul3, Ppic, Mcm8, Med1, Ube4a, Tdpoz3, Eif2ak4, Bcap29, Trim66, Bcl7c, Kbtbd3, Snrpn, Sohlh2, Fhl1, Itgb4, Crkl, Tmem91,
Ugt2a1, Mettl13, Nf1, Ap2m1, Ap3b1, Wdr44, Or4c102, Dock4, C1d, Prkar2a, Ppp1r12a, Slc12a1, Bcan, Tox2, Zbtb24, Rab7, Smap1, Arhgef9, Ahnak, Cul2, Myh15, Mrgprb5, Sucnr1, Evi2a, Tgs1,
Tgfbr2, Herc3, Rhcg, Slc71a2, Cldn16, C1qtnf7, Gprasp3, Pafah2, Pir, Prkaa2, Rph3a, Rnaseh1, Cwc25, Agbl4, Tcaf2, Sgms1, Col14a1, Trip11, Ptpn13, Htr3b, Hsd17b4, Ccny, Spink8, Slc38a2, Vkorc1l1,
Nfia, Pias1, Hrh1, Agpat1, Kank1, Acap1, B3galt5, Setd3, Usp8, Plekhh1, Cdk19, Tpm4, Zfy1, Or2ag1, Or2ag2, Bcl9, Aox1, Zscan18, Rab11fip1, Ktn1, Prkdc, Tmem184c, Pik3r4, Smtn, Fam120a,
Cbll1, Wwp1, Ctnnbl1, Usp32, Mov10l1, Pds5a, Amigo1, Or2ag13, Pfkp, Zfp689, Crk, Iqgap2, Il22ra2, Topbp1, Cabyr, Pcdhgb5, Slco2b1, Stag1, Pigk, Ipo7, Rasgef1c, Tdpoz2, Hectd1, Ocm, Ddx55,
Ipo8, Axdnd1, Atf4, Dpp8, Ash2l, Piga, Has1, Arhgef11, Igf2r, Ercc4, Dhrs4, Dnajc14, Ephb2, Orc4, Pja2, Arl6ip4, Sh2d4b, Epb41l2, Trappc11, Cfap97, Slx1b, Prrc2c, Cers6, Supt16, Mtf1,
Atf6, Mkln1, Nsf, Wdr11, Ctsd, Nudt21, Gjc1, Bdp1, Med12l, Cachd1, Hacd3, Cyp26b1, Dlat, Ldb3, Lsm12, Zmynd8, Setx, Man1a, Casp8ap2, Slbp, Exoc4, Smcr8, Or2ag17, Zfy2, Fam168b,
Tm9sf2, Mecom, Esrrg, Dtna, Crebl2, Trip12, Smc3, Lrig2, Stau1, Zfp661, Wbp2nl, Rabgap1, Pbrm1, BC053393, Pdzrn4, Piezo1, Lancl1, Tor1a, Snap29, Rln1, Or4c123, Ccdc154, Hoxc8, Vps35l, Usp1,
Mef2c, Smad1, Ppm1a, Rp1, Cdh8, Fan1, Ccdc81, Cnot1, Iqgap1, Tirap, Dcaf7, Bptf, Gpr155, Ttll3, Ap3m1, Adi1, Habp2, Ankrd16, Agmo, Comp, Qng1, BC004004, Or52h1, Nsd1, Or51v14,
Bbx, Guk1, Sh3tc2, Senp6, Taf3, Zfp592, Hnrnpu, Gpatch8, Nlrp4a, Zfp541, Katnb1, Slc25a26, Coro2b, Scyl3, Jchain, Ssxb6, Dmgdh, Nfkb1, Serpini2, Smarcc2, Os9, Picalm, Or2ag2b, Arhgef3, Ces1b,
Hip1, Dcaf10, Ccdc190, Ldhal6b, Wdr64, Pmf1, Mx1, Msh3, Rtl8b, Lrrc52, Nfic, Mbd3l2, Tmem232, Zfp672, Ash1l, Fam234b, Cers2, Cep170, Clock, Ctcf, Trpd52l3, Acot5, Lrrc38, Rnls, Myorg,
Plcb1, Asphd2, Hint2, Ptgis, Selenop, Dppa2, Srrd, Pprc1, Mcmbp, Ngrn, Ltf, Ssxb9, Nat1, Pola1, Ikbip, Dus4l, Ift54, D16Ertd472e, Malrd1, Fam131b, Ssxb8
